Disease: cataract 43
Species: Homo sapiens
Database: Rat Genome Database disease ontology annotations
Description: A cataract that has material basis in heterozygous mutation in the UNC45B gene on chromosome 17q12.
Identifier: DOID:0110259
Synonyms: CTRCT43
Parent terms: is a autosomal dominant disease; is a cataract
Evidence codes: IAGP association of genotype and phenotype

Genes annotated directly (1):
- UNC45B (unc-45 myosin chaperone B): IAGP from ClinVar; IAGP from OMIM; IAGP from ClinVar PMID:25741868; 1 more
